GO term: postsynaptic actin cytoskeleton organization
Species: Canis lupus familiaris
Database: Gene Ontology annotations
Description: A process that is carried out at the cellular level which results in the assembly, arrangement of constituent parts, or disassembly of cytoskeletal structures comprising actin filaments and their associated proteins in the postsynaptic actin cytoskeleton.
Identifier: GO:0098974
Parent terms: is a actin cytoskeleton organization; is a postsynaptic cytoskeleton organization
Aspect: biological process
Evidence codes: IEA electronic annotation

Genes annotated directly: involved in, IEA (9):
- ACTBL2 (actin beta like 2)
- ACTG1 (actin gamma 1)
- ACTL8 (actin like 8)
- DBNL (drebrin like)
- EZR (ezrin)
- RAC3 (Rac family small GTPase 3)
- SH3GL2 (SH3 domain containing GRB2 like 2, endophilin A1)
- SRCIN1 (SRC kinase signaling inhibitor 1)
- WASF2 (WASP family member 2)
